Organism: Homo sapiens
Source: Harmonizome dataset Pathway Commons Protein-Protein Interactions
Set type: interacting protein
Association: protein-protein associations from low-throughput or high-throughput protein-protein interaction data
Measurement: association by data aggregation

Genes (2):
FN1, UBC

Set: APOBEC3D
apolipoprotein B mRNA editing enzyme, catalytic polypeptide-like 3D. This gene is a member of the cytidine deaminase gene family. It is one of a group of related genes found in a cluster, thought to result from gene duplication, on chromosome 22. Members of the cluster encode proteins that are structurally and functionally related to the C to U RNA-editing cytidine deaminase APOBEC1 and inhibit retroviruses, such as HIV, by deaminating cytosine residues in nascent retroviral cDNA. [provided by RefSeq, Jul 2008] (NCBI Entrez Gene Database, 140564)
Link: http://www.ncbi.nlm.nih.gov/gene/140564
